Organism: Mus musculus
Source: MSigDB 2026.2.Mm, GO biological process

Members (8):
Mst1, Pkia, Pkib, Rapgef2, Spatc1l, Mettl13, Sirt1, Adcy10

Gene set: GOBP_REGULATION_OF_CAMP_DEPENDENT_PROTEIN_KINASE_ACTIVITY
regulation of cAMP-dependent protein kinase activity
Exact source: GO:2000479
